Organism: Homo sapiens
Source: DIANA-TarBase v9

Targets supported by HITS-CLIP (229):
ENSG00000286235, ALDH6A1, LPP, PURA, GLCCI1, USP47, MIDEAS, CIT, UBXN4, ENSG00000283228, SH3GLB1, SREK1IP1, ANKRD50, CDKL5, XIRP1, COPS7A, GPR12, LRP12, COPA, ST13, PURB, CLOCK, IRF2, PDS5B, APPBP2,
ANKRD34B, EPHA5, GRM3, CNOT1, IGF2R, AKAP13, PLCD1, SMU1, SCN2A, DOK6, UBR4, KYAT3, PLEKHA3, CRELD2, HLA-F, ZNF608, EIF4G1, SPTLC2, ID4, ALB, TP53BP1, VDAC3, MARCHF7, HSPA4L, PDS5A,
ATP2C1, POLG, TSPYL4, EIF3F, HMBOX1, TEX30, HIPK1, USP33, NUP93, XRN1, GFAP, EPHA6, INO80D, ORMDL1, DNM1, PRKDC, ELL2, CNP, THBS1, SMAD5, ESAM, XRCC5, DDX6, KIF5C, ENSG00000254553,
SRSF1, PKD1, FMN1, NRXN1, VPS35, AKAP6, PPP1CC, CPEB3, RNF149, SOX10, DHX29, SP4, KDM3A, ATP6V1C1, CDK14, DST, PDK4, ROCK1, PRDM4, BUB3, RAB6A, ETS1, QSER1, CADM2, GABRB2,
NOL4, ABI2, MACF1, LRCH1, FBXO8, ZNF507, ARFIP1, NTN4, SKP1, RACK1, HNRNPD, TGFA, RASA2, ARK2C, ABCB1, ACTR3, CPT1A, RLIM, CADPS2, IPO8, MYLIP, EPHA7, PATZ1, SPRY1, MYEF2,
NLGN3, B3GALNT1, PPIP5K2, ZBTB33, UBE2O, C11orf87, RUFY1, SYNCRIP, SEMA6D, B4GALT6, CDH12, METAP2, NNT, GLUD2, KLHL27, RAB6B, ODR4, ZNF227, CABYR, BECN1, SCD5, PUM1, RASAL2, ANKRD13D, PJA2,
HSPBAP1, C1orf198, TSC22D2, VPS13B, ARL5A, SLC4A7, DTNA, MATR3, PLEKHA1, FASTKD1, DPY19L1, PHB1, MSI2, ATP2B4, PPP1CB, MCM4, ZNF207, THSD7B, ACTR2, POLK, TLE3, UBE3D, G3BP2, ARSK, FAM76B,
ACAP2, CPEB4, RIT2, PI4KA, RAP1GDS1, NOVA1, NTRK3, FILIP1, RRAGD, FASTKD2, SLC7A14, PCNA, ZBTB8A, NEK6, KLHL2, NCAM2, NUP155, ATP2B2, PHF3, AP2B1, KMT5B, ZXDA, DNAJC6, CRLS1, MAP4K4,
STT3B, RBMS1, B3GNT2, ARCN1, RBM27, MORF4L1, WDR7, CTTN, MAPK1IP1L, PDIA6, TAB3, ANXA7, ADGRF5, MAGI2, MAT2A, PPP1R2, LUC7L3, NECAB1, SLC25A36, NARS1, RSBN1, HIPK3, TTC3, KIZ, TTBK2,
INTS8, SUZ12, PDXDC1, ASNSD1

microRNA: hsa-miR-323a-3p
